Organism: Danio rerio
Source: Gene Ontology annotations
Aspect: biological process
Evidence codes: IBA biological aspect of ancestor; IMP mutant phenotype

Genes annotated directly (3):
- gphna (gephyrin a): involved in, IBA
- gphnb (gephyrin b): involved in, IBA
- lrp4 (low density lipoprotein receptor-related protein 4): acts upstream of or within, IMP PMID:27151977

GO term: establishment of synaptic specificity at neuromuscular junction
The biological process in which a synapse between a motor neuron and a muscle is initially formed.
Identifier: GO:0007529
Parent terms: is a synapse organization; part of neuromuscular junction development
